negative regulation of insulin secretion
Homo sapiens, Harmonizome dataset GO Biological Process Annotations 2015

Any process that stops, prevents, or reduces the frequency, rate or extent of the regulated release of insulin. (Gene Ontology, GO_0046676)

Link: http://amigo.geneontology.org/amigo/term/GO:0046676
Set type: biological process

Genes (31):
ACVR1C ADRA2A BMP8A DRD2 FAM3D FKBP1B GHRL GHSR HADH HMGCR INHBB IRS1 KCNJ11 MIDN NDUFAF2 NPFF PDE8B PFKL PIM3 PPP3CA PRKN PSMD9 PTPN11 REST SFRP1
SIRT4 SREBF1 STXBP5L SYTL4 UCP2 UTS2
